Organism: Homo sapiens
Source: ChEA3 tissue library, ovary
Content: genes co-expressed with the factor in samples of this tissue

Co-expressed genes (300):
KCNG4, ZNF724, WFIKKN1, ADCY10P1, TEDDM1, TNPO1P2, OR7E29P, OR10R3P, ARL2BPP1, RP11-560A7.1, CTB-95D12.1, AC018442.1, ABCA17P, OR51H2P, RP11-807H22.5, RP5-901A4.5, MTND4LP10, RP11-549A6.1, CH507-254M2.4, RP11-1109M24.15, LGALS7, RP11-510M2.4, Z95704.3, RP11-97N10.1, RP5-964H19.2,
KRTAP10-13P, AMELX, EXOGP1, CICP11, RP6-218J18.2, CCDC154, VASH2, RP11-565H13.3, RP11-747H12.1, MTND1P11, RP11-397E7.4, CNGA4, MED28P8, OR51F5P, SLC25A5P5, PTCRA, RP11-677O4.4, SUMO2P17, RP11-296P7.4, KRT8P23, ASS1P1, MYL10, GARIN5B, THBD, IFNL4,
CTD-2258A20.3, PPP1R21, EPHA1, CDH22, MTCO1P51, GALNTL6, KSR2, AC002984.2, SLC1A7, RP11-140K17.2, GABRA2, SH2D7, FCN1, BTN1A1, IRX1, ATRIP, RP11-419M24.5, SOX10, CICP20, OR2A12, YBX1P7, MYO5BP3, EEF1DP5, CLRN2, FIG4,
GGTLC1, OR8H1, SLC5A5, RP11-355I22.8, TCEANC, PDE10A, OR51I1, USP16, OSCAR, OR7E8P, PSTPIP1, RP11-420H19.1, PKNOX2, MARK2P6, CFAP97D1, HLA-V, NPIPB4, RAB44, SLC22A8, USP17L24, USP17L25, USP17L26, BRWD1P3, HARS1, C6orf47,
CRYAA, RP11-44M6.3, RREB1, RP1-4G17.5, RP11-956A19.1, AC006509.4, PLEKHG7, SLC49A3, BEND3P2, AC092570.4, P2RX6, DRG1, FAM90A10, RP11-333A23.2, RP3-497J21.1, OTUD6A, FAM27E3, TSNARE1, SPHK1, RP4-614O4.11, MARK3P3, SEPTIN4, SPATA31A7, ZBED8, NRDE2,
GNB5, RP11-1023L17.1, RP11-995C19.2, CALR4P, EIF4E1B, ATG2A, KRT26, WDR81, MECOM, SLC35G3, RFPL3S, C20orf204, PDILT, CNGA1, HHIPL2, SMIM19, RP11-794P6.2, MTRFR, TNK1, RP11-241I20.1, AL365202.1, FDPSP1, SAXO4, TPMT, C4orf36,
USP17L18, BX842568.1, ZBTB14, KRTAP5-9, RP11-551L14.4, PSPN, CTD-2033A16.2, RAP2C, WFDC10B, FAM90A27P, GS1-124K5.10, CTB-88F18.2, HDAC6, ZNF775, NUBPL, CTD-2554C21.1, IGKV1D-17, DUX4L27, DPY19L2P2, OR2A5, MTND3P2, CTB-167G5.6, CLCN3, SACK1E, KEL,
LST1, LPIN3, RP11-347C18.1, OR52I1, FRG1KP, TUBBP8, CD300E, TMCO1, RP11-562A8.1, RP1-128M12.3, TCF21, ZNF101P1, RP11-618P13.1, EEF1A1P34, PLEKHA7, RP11-798G7.4, INTS5, RYR1, AGAP13P, U51561.1, RP11-49K24.9, BCAM, LYL1, ETFBKMT, ZNF8,
FXYD1, ITK, DUSP28, FRMPD1, SBK1, TTC23, IGSF9, CTB-1I21.2, RP11-9J18.1, NUGGC, PDZD2, AC024560.3, GDF6, CYB561A3, FNIP2, CHCHD2P9, MORC4, TRBV5-1, PRR19, SRCIN1, CTD-2521M24.10, ZPR1, DENND2B, RP11-260N14.1, ESAM,
DUSP8P1, LCA5L, TMCO5B, SCGB3A2, MFAP1P1, AC008265.2, MFSD6L, ZNF264, FKBP4P2, OR52U1P, RP11-927P21.7, SLC2A4, RP11-872D17.8, MTND5P19, ZFYVE21, ZNF101, RAD51D, SCN2B, TMEM78, ANAPC7, ZNF726, RP11-385D13.1, SPATA31B1P, HTR2A, SLC25A45,
CDK12, RPP14, CATSPERG, CCDC140, GRB10, PANO1, AP4M1, ATP2B3, CALHM5, AC104389.31, APOBEC3D, LILRP2, METTL2B, CCDC17, IDO2, RP5-1041C10.3, CCDC13, THAP12P5, PNPLA4, MTCO2P21, UBXN11, SLC35G6, SLC27A1, SPDYE20P, FLI1,
APOOP3, BMPR1AP1, ZNF890P, IL5RA, YME1L1P1, TRBV7-3, OR5P1P, OR2AT4, PHLDB1, RP11-532L16.1, AC074141.1, GS1-531I17.2, MAMLD1, ZNF302, ZSWIM5P3, ANGEL1, RP11-424E7.6, ZFYVE19, PSMA2P1, PLCE1, LMNTD1, RP11-93M12.1, DNAAF1, PABPC1P9, MTCO1P25

Transcription factor: ZNF320 (zinc finger protein 320)
